Compound: 7,8,3'-TRIHYDROXYFLAVONE
Species: Homo sapiens
Database: DGIdb

Targets (8):
- CYP2C9 (cytochrome P450 family 2 subfamily C member 9): DTC
- CYP3A4 (cytochrome P450 family 3 subfamily A member 4): DTC
- HPGD (15-hydroxyprostaglandin dehydrogenase): DTC
- HSD17B10 (hydroxysteroid 17-beta dehydrogenase 10): DTC
- KDM4E (lysine demethylase 4E): DTC
- POLK (DNA polymerase kappa): DTC
- RECQL (RecQ like helicase): DTC
- TP53 (tumor protein p53): DTC
